GO term: proton motive force-driven ATP synthesis
Species: Gallus gallus
Database: Gene Ontology annotations
Description: The chemical reactions and pathways resulting in the formation of ATP driven by transport of protons across a membrane to generate an electrochemical gradient (proton-motive force).
Identifier: GO:0015986
Parent terms: is a ATP biosynthetic process
Child terms with annotated genes: proton motive force-driven mitochondrial ATP synthesis (12)
Aspect: biological process
Evidence codes: IBA biological aspect of ancestor; IEA electronic annotation; ISS sequence or structural similarity

Genes annotated directly (2):
- ATP5B (ATP synthase, H+ transporting, mitochondrial F1 complex, beta polypeptide): involved in, IEA; ISS
- MT-ATP6: involved in, IEA; ISS; IBA

Genes annotated directly: involved in, IEA; IBA (7):
ATP5PB, ATP5G1, ATP5G2, ATP5F1AZ, ATP5H, ATP5C1, ATP5D

Genes annotated directly: involved in, IEA (8):
- ATP5E (ATP synthase, H+ transporting, mitochondrial F1 complex, epsilon subunit)
- ATP5F1AW (ATP synthase F1 subunit alpha W chromosome)
- ATP5G3 (ATP synthase, H+ transporting, mitochondrial Fo complex subunit C3 (subunit 9))
- ATP5I (ATP synthase, H+ transporting, mitochondrial Fo complex subunit E)
- ATP5J (ATP synthase, H+ transporting, mitochondrial Fo complex subunit F6)
- ATP5L (ATP synthase, H+ transporting, mitochondrial Fo complex subunit G)
- ATP5O (ATP synthase, H+ transporting, mitochondrial F1 complex, O subunit)
- MT-ATP8

Further genes annotated to more specific terms (4):
ATP5J2, FAM210B, MTNAP1, STOML2
